# 2 iron, 2 sulfur cluster binding

Organism: Bos taurus
Source: Gene Ontology annotations
Aspect: molecular function
Evidence codes: IBA biological aspect of ancestor; IDA direct assay; IEA electronic annotation; ISS sequence or structural similarity

Binding to a 2 iron, 2 sulfur (2Fe-2S) cluster; this cluster consists of two iron atoms, with two inorganic sulfur atoms found between the irons and acting as bridging ligands.

Genes annotated directly (5):
- CISD1 (CDGSH iron sulfur domain 1): enables, IEA; ISS; IBA
- CISD2 (CDGSH iron sulfur domain 2): enables, IEA; ISS; IBA
- RFESD (Rieske Fe-S domain containing): enables, IEA; IBA
- SLC25A39 (solute carrier family 25 member 39): enables, ISS; IEA
- XDH (xanthine dehydrogenase): enables, IDA PMID:11005854; IEA; ISS

Genes annotated directly: enables, IEA; ISS (4):
- AOX1 (aldehyde oxidase 1)
- CIAPIN1 (cytokine induced apoptosis inhibitor 1)
- FDX1 (ferredoxin 1)
- SDHB (succinate dehydrogenase complex iron sulfur subunit B)

Genes annotated directly: enables, IEA (9):
- UQCRFS1 (ubiquinol-cytochrome c reductase, Rieske iron-sulfur polypeptide 1)
- AOX2 (aldehyde oxidase 2)
- AIFM3 (AIF family member 3)
- BOLA2B (bolA family member 2B)
- MLLT6 (MLLT6, PHD finger containing)
- AOX4 (aldehyde oxidase 4)
- FDX2 (ferredoxin 2)
- A0A3Q1N0W0
- CMAH (cytidine monophospho-N-acetylneuraminic acid hydroxylase)

Genes annotated directly: enables, IBA (5):
FXN, F1MIR1, LOC533308, ISCA1, ISCA2

Identifier: GO:0051537
Synonyms: 2 Fe 2 S cluster binding; 2 iron, 2 sulphur cluster binding; 2Fe-2S cluster binding; diiron disulfide cluster binding; diiron disulphide cluster binding; iron-sulfur cluster 2Fe-2S binding
Parent terms: is a iron-sulfur cluster binding
